# GGGGUGC

Organism: Homo sapiens
Source: miEAA, miRBase Seed family mature

microRNAs (2):
hsa-miR-342-5p hsa-miR-4664-5p
